Organism: Homo sapiens
Source: CellMarker 2.0
Tissue: Liver
Condition: Hepatocellular Carcinoma

Marker genes (3):
- SELL (selectin L): review (PMID 35304295)
- CCR7 (C-C motif chemokine receptor 7): review (PMID 35304295)
- TCF7 (transcription factor 7): review (PMID 35304295)

Cell type: Naive CD4+ T cell, Liver, Hepatocellular Carcinoma
Cell Ontology: CL:0000895
Papers: Understanding initiation and progression of hepatocellular carcinoma through single cell sequencing. Biochimica et biophysica acta. Reviews on cancer 2022 (PMID 35304295)
